# increased depression-related behavior

Organism: Rattus norvegicus
Source: Rat Genome Database, Mammalian Phenotype annotations

elevated responses to a stressful situation or stimulus, or decreased tendency to seek pleasurable stimuli

Genes whose perturbation gives this phenotype (1):
- Adcy3 (adenylate cyclase 3): PMID:40492272

Further genes annotated to more specific terms (2):
Gad1, Slc6a4

Identifier: MP:0014414
Synonyms: elevated depression-related behaviour
Parent terms: is a abnormal depression-related behavior
Child terms with annotated genes: behavioral despair (1); anhedonia (1)
